ULIT_127, allen brain
Homo sapiens, Human Reference Atlas ASCT+B tables

Located in: cerebral cortex
Organ: allen brain
References: Siletti, Kimberly et al. 2022. "Transcriptomic diversity of cell types across the adult human brain." bioRxiv. https://doi.org/10.1101/2022.10.12.511898; https://doi.org/10.1101/2022.10.12.511898

Gene markers (3):
CARM1LP AJ006998.2 RP11-120L14.1
